microRNA set: rno04742 Taste transduction
Species: Rattus norvegicus
Database: miEAA, miRWalk Pathways mature

microRNAs (1):
rno-miR-290
